NB(TU)1-10
Homo sapiens, Harmonizome dataset Sanger Dependency Map Cancer Cell Line Proteomics

cell line derived from -666 (Catalogue of Somatic Mutations In Cancer)

Link: https://cellmodelpassports.sanger.ac.uk/passports/SIDM00579
Set type: cell line
Association: gene-cell line associations by differential expression of genes across cell lines
Measurement: protein expression by mass spectrometry

Higher abundance (100):
GNG2 COXFA4L3 CAPZA2 TUBB3 CDK5 PUS7 ITGA1 GDI1 TUBB2B IRAK2 LANCL1 PTPRJ DNAJC5 DYNC1I2 RBP1 KLC1 PHYHIPL DYNC1H1 MAPRE3 DLD BDH2 NRCAM YWHAE CLCN6 PPP2R5E
SUDS3 MYEF2 STXBP1 HSPA4L DCTN1 RUFY3 DOCK7 XPNPEP1 DCTN4 KLC2 MPST DCTN3 INA AGAP3 SLC25A13 HMGN3-AS1 ACTR1A RAD18 ARHGAP30 GAP43 DYNLT1 SRPK2 ABI2 PDXP RAN
GPR35 NIPSNAP1 VPS53 MIF MYL6B DCLK1 GPC2 PPM1A NHSL2 CACNA2D1 MED4 CASP6 PFKM QDPR EFNB3 SARM1 URB2 OXLD1 MAP1B DPYSL4 YWHAH MPPE1 NOL4L AKAP13 ZC3HAV1L
CNTFR KIAA1549 ACOT7 NFATC2IP TLN2 TUBB2A CASP3 SLC25A12 TP53BP1 SACK1H VGF KIF5C DPP6 HSD3B1 LOC101928572 CIB1 LPIN1 TUBB4A STX2 STMN2 PEX3 KIF21A CRMP1 DPYSL3 EML4

Lower abundance (100):
PTER HBB MCFD2 LIMD2 CAP2 ARID5B DDRGK1 SHCBP1 RCN1 TAF7 MEF2D SIKE1 WRAP73 ATP11A GFER RAI14 PDIA6 SMG8 PTPRA MSL1 MAP4K4 SNUPN QPCTL ADAM17 COASY
ADI1 RRBP1 HPDL NGRN GXYLT1 SARDH TMEM87A D2HGDH RAB4B MRPL9 TMEM230 HMGCR NOL10 FNDC3B RRM2 TTC27 HCCS DGKZ ST6GAL1 CEP104 TOPBP1 BOLA3 CDK5RAP3 EEIG2 BNIP1
CHEK1 RHOXF1 NCEH1 CANX ATL3 HAND1 RAP2C ACOT8 SEC24A DDX28 LRP10 HLA-C SEL1L HSD17B12 RAB27B LMAN2 COL5A2 KMT2D MRPL14 PWWP2A RAB31 ZWINT MED1 TRIM25 TAOK2
S100A16 KRT8 DSG2 HELZ2 ZNF592 CDK13 SORBS2 L1RE1 RAB5C METAP2 MB21D2 LTN1 OS9 ACTR8 ITGAV SSR1 HEXIM1 SLC4A8 ZNF557 TANK PALM3 ANXA11 PLS3 UBE4A MRPL44
